Organism: Homo sapiens
Source: Probes & Drugs

Targets (8):
- RORB (RAR related orphan receptor B): antagonist; biochemical pActivity 8.6
- RORC (RAR related orphan receptor C): antagonist
- RXRB (retinoid X receptor beta): biochemical pActivity 7.12; cellular pActivity 7.06
- RARA (retinoic acid receptor alpha): biochemical pActivity 8.08; cellular pActivity 7.8
- RXRG (retinoid X receptor gamma): biochemical pActivity 7.26; cellular pActivity 7.11
- RARB (retinoic acid receptor beta): biochemical pActivity 8.1; cellular pActivity 8.14
- RARG (retinoic acid receptor gamma): biochemical pActivity 7.82; cellular pActivity 8.64
- RXRA (retinoid X receptor alpha): biochemical pActivity 7.5; cellular pActivity 6.87

Compound: LGD-1550
